Organism: Danio rerio
Source: Gene Ontology annotations
Aspect: biological process
Evidence codes: IMP mutant phenotype

Genes annotated directly (1):
- odf2a (outer dense fiber of sperm tails 2a): acts upstream of or within, IMP PMID:35609215

GO term: protein localization to pericentriolar material
A process in which a protein is transported to, or maintained in, a location within a pericentriolar material.
Identifier: GO:1905793
Synonyms: protein localisation in pericentriolar material; protein localisation to pericentriolar material; protein localization in pericentriolar material
Parent terms: is a protein localization to centrosome
